Prader-Willi syndrome
Mus musculus, Alliance of Genome Resources disease annotations

A chromosomal disease that is characterized by weak muscle tone, feeding difficulties, poor growth, and delayed development. Beginning in childhood, affected individuals develop an insatiable appetite, which leads to chronic overeating and obesity.

Identifier: DOID:11983
Synonyms: Labhart Willi Prader Fanconi syndrome; Labhart Willi Syndrome; Prader Labhart Willi Syndrome; PWS; Royer's Syndrome; Royers Syndrome
Parent terms: is a chromosomal disease; is a intellectual disability; is a syndrome; is a Multiple Abnormalities; is a obesity
Child terms with annotated genes: Schaaf-Yang syndrome (2)
Evidence codes: IEA electronic annotation; TAS traceable author statement

Associated genes (7):
- Ghrl (ghrelin): marker via orthology, IEA based on GHRL (Hsa)
- Hcrt (hypocretin): marker via orthology, IEA based on HCRT (Hsa)
- Htr2c (5-hydroxytryptamine (serotonin) receptor 2C): implicated, TAS (Htr2c<tm1.1Eme>) PMID:20394819
- Magel2 (MAGE family member L2): implicated, TAS (Magel2<tm1Stw>) PMID:27436578; TAS (Magel2<tm1Stw>) PMID:19172181
- Ndn (necdin, MAGE family member): implicated, TAS (Ndn<tm1.1Mus>) PMID:17116257; TAS (Ndn<tm2Stw>) PMID:10508517; TAS (Ndn<tm2Stw>) PMID:12629158; 3 more | implicated via orthology, IEA based on NDN (Hsa)
- Snord116 (small nucleolar RNA, C/D box 116 cluster): implicated, TAS (Snord116<tm1.1Uta>) PMID:18320030; TAS (Snord116<tm1Uta>) PMID:18320030
- Snrpn (small nuclear ribonucleoprotein N): implicated, TAS (Snrpn<tm2Cbr>) PMID:9590284; TAS (Snrpn<tm1Rsnk>) PMID:16368707; TAS (Snrpn<tm2Alb>) PMID:11431693 | implicated via orthology, IEA based on SNRPN (Hsa)

Shown not to apply (2):
- Ndn : not implicated, TAS (Ndn<tm1Alb>) PMID:10319852
- Peg12 (paternally expressed 12): not implicated, TAS (Peg12<tm1Brn>) PMID:15681612

Further genes annotated to more specific terms (1):
Cyfip1
